Organism: Homo sapiens
Source: Enrichr library Rummagene signatures
Set type: gene sets mined from supplementary tables of open-access papers
Resource: https://rummagene.com/

Labelled down (10):
CLPP, CORT, DVL2, FOXD3, GPR62, H2AC21, ING4, KCNA10, PCNA, TADA1

Gene set: PMC9174458-Table 4.xls-pVADvB pVADvCS Down 21-Unnamed 2
Study: PMC9174458
